VANGL1
Homo sapiens, miEAA, miRTarBase mature

microRNAs (48):
hsa-miR-8064, hsa-miR-93-3p, hsa-miR-329-3p, hsa-miR-221-3p, hsa-miR-365a-3p, hsa-miR-603, hsa-miR-4663, hsa-miR-6747-5p, hsa-miR-7110-5p, hsa-miR-98-5p, hsa-miR-3654, hsa-miR-222-3p, hsa-miR-192-5p, hsa-miR-873-5p, hsa-miR-524-3p, hsa-miR-324-5p, hsa-miR-3936, hsa-miR-6842-5p, hsa-miR-548an, hsa-miR-6893-5p, hsa-miR-6071, hsa-miR-4789-3p, hsa-miR-3714, hsa-miR-7160-5p, hsa-miR-520d-5p,
hsa-miR-6752-5p, hsa-miR-940, hsa-miR-615-3p, hsa-miR-3692-5p, hsa-miR-3941, hsa-miR-1228-3p, hsa-miR-6808-5p, hsa-miR-187-5p, hsa-miR-155-5p, hsa-miR-548v, hsa-miR-20a-3p, hsa-miR-4455, hsa-miR-8485, hsa-miR-524-5p, hsa-miR-6892-5p, hsa-miR-124-3p, hsa-miR-4686, hsa-miR-610, hsa-miR-6732-5p, hsa-miR-26b-5p, hsa-miR-4475, hsa-miR-525-3p, hsa-miR-362-3p
